neuropeptide receptor activity
Sus scrofa, Gene Ontology annotations

Combining with a neuropeptide to initiate a change in cell activity.

Identifier: GO:0008188
Parent terms: is a G protein-coupled peptide receptor activity
Child terms with annotated genes: neuromedin U receptor activity (2); bombesin receptor activity (2); galanin receptor activity (8); corticotropin receptor activity (5); beta-endorphin receptor activity (1); neuropeptide Y receptor activity (10); somatostatin receptor activity (4); tachykinin receptor activity (3); G protein-coupled neurotensin receptor activity (2); L-DOPA receptor activity (2)
Aspect: molecular function
Evidence codes: IBA biological aspect of ancestor; IEA electronic annotation

Genes annotated directly (6):
- BRS3 (bombesin receptor subtype 3): enables, IBA
- GPR83 (G protein-coupled receptor 83): enables, IBA; IEA
- LOC100517462: enables, IBA
- NMBR (neuromedin B receptor): enables, IBA
- NMUR2 (neuromedin U receptor 2): enables, IBA; IEA
- NPSR1 (neuropeptide S receptor 1): enables, IEA; IBA

Genes annotated directly: enables, IEA (10):
NPFFR2, GPR139, NPBWR2, GPR37, NPFFR1, NPY1R, NPY2R, NMUR1, GPR171, NPBWR1

Further genes annotated to more specific terms (31):
- TACR3 (tachykinin receptor 3)
- TACR1 (tachykinin receptor 1)
- MCHR2 (melanin concentrating hormone receptor 2)
- SSTR3 (somatostatin receptor 3)
- GALR2 (galanin receptor 2)
- TACR2 (tachykinin receptor 2)
- CYSLTR1 (cysteinyl leukotriene receptor 1)
- RXFP3 (relaxin family peptide receptor 3)
- NTSR2 (neurotensin receptor 2)
- GAL (galanin and GMAP prepropeptide)
- NPY5R (neuropeptide Y receptor Y5)
- SSTR1 (somatostatin receptor 1)
- GALR1 (galanin receptor 1)
- A0A286ZZS9
- MC5R (melanocortin 5 receptor)
- SSTR5 (somatostatin receptor 5)
- PROKR1 (prokineticin receptor 1)
- GALR3 (galanin receptor 3)
- QRFPR (pyroglutamylated RFamide peptide receptor)
- NPY4R (neuropeptide Y receptor Y4)
- NTSR1 (neurotensin receptor 1)
- MC1R (melanocortin 1 receptor)
- PRLHR (prolactin releasing hormone receptor)
- MC4R (melanocortin 4 receptor)
- MC3R (melanocortin 3 receptor)
- SSTR2 (somatostatin receptor 2)
- PROKR2 (prokineticin receptor 2)
- F1SG22
- MC2R (melanocortin 2 receptor)
- CYSLTR2 (cysteinyl leukotriene receptor 2)
- OPRM1 (opioid receptor mu 1)
